# gene silencing by RNA

Organism: Homo sapiens
Source: miEAA, miRPathDB GO Biological process mature

microRNAs (45):
hsa-miR-15b-5p, hsa-miR-93-5p, hsa-miR-29b-1-5p, hsa-miR-27a-3p, hsa-miR-125b-5p, hsa-miR-145-5p, hsa-miR-96-5p, hsa-miR-221-3p, hsa-miR-30c-5p, hsa-miR-125a-5p, hsa-miR-31-3p, hsa-miR-27b-3p, hsa-miR-16-5p, hsa-miR-155-5p, hsa-let-7b-5p, hsa-miR-19a-3p, hsa-let-7a-5p, hsa-miR-19b-3p, hsa-miR-130a-3p, hsa-miR-323a-3p, hsa-miR-454-3p, hsa-miR-652-3p, hsa-miR-212-3p, hsa-miR-148a-3p, hsa-miR-30a-5p,
hsa-miR-744-5p, hsa-miR-23a-3p, hsa-miR-497-5p, hsa-miR-152-3p, hsa-miR-423-3p, hsa-miR-944, hsa-miR-138-5p, hsa-miR-200a-3p, hsa-miR-301b-3p, hsa-miR-107, hsa-miR-149-5p, hsa-miR-574-3p, hsa-miR-1-3p, hsa-miR-34a-3p, hsa-miR-218-5p, hsa-miR-324-5p, hsa-miR-184, hsa-miR-26a-5p, hsa-miR-130b-3p, hsa-miR-34a-5p
